# TFEC

Organism: Homo sapiens
Source: miEAA, miRTarBase mature

microRNAs (5):
hsa-miR-374a-5p, hsa-miR-506-5p, hsa-miR-873-5p, hsa-miR-769-5p, hsa-miR-335-3p
